Organism: Dictyostelium discoideum
Source: Gene Ontology annotations
Aspect: biological process
Evidence codes: IBA biological aspect of ancestor; IDA direct assay

Genes annotated directly (3):
- DDB_G0277245 (serine/threonine dehydratase): involved in, IBA
- sds: involved in, IBA
- srr (serine racemase): involved in, IDA PMID:32474107

GO term: L-serine catabolic process
The chemical reactions and pathways resulting in the breakdown of L-serine.
Identifier: GO:0006565
Synonyms: L-serine breakdown; L-serine catabolism; L-serine degradation
Parent terms: is a L-serine metabolic process; is a amino acid catabolic process; is a proteinogenic amino acid catabolic process
